GM1 gangliosidosis type 1
Homo sapiens, GenCC gene-disease validity submissions

Identifier: MONDO:0009260

Genes (1):
- GLB1 (galactosidase beta 1): strong (autosomal recessive, Genomics England PanelApp); supportive (autosomal recessive, Orphanet) PMID:24156116
